Organism: Homo sapiens
Source: Enrichr library huMAP
Set type: proteins that physically interact with the named protein or belong to its complex
Resource: http://proteincomplexes.org/

Genes (74):
- RPL35A (ribosomal protein L35a)
- RPL27 (ribosomal protein L27)
- IGF2BP1 (insulin like growth factor 2 mRNA binding protein 1)
- TUFM (Tu translation elongation factor, mitochondrial)
- RPL13 (ribosomal protein L13)
- PABPC1 (poly(A) binding protein cytoplasmic 1)
- FAU (FAU ubiquitin like and ribosomal protein S30 fusion)
- NOP58 (NOP58 ribonucleoprotein)
- SLC25A5 (solute carrier family 25 member 5)
- MTHFD1 (methylenetetrahydrofolate dehydrogenase, cyclohydrolase and formyltetrahydrofolate synthetase 1)
- RPS13 (ribosomal protein S13)
- EIF3B (eukaryotic translation initiation factor 3 subunit B)
- RPL30 (ribosomal protein L30)
- RPL26 (ribosomal protein L26)
- EEF1A1 (eukaryotic translation elongation factor 1 alpha 1)
- RPS15 (ribosomal protein S15)
- NOL6 (nucleolar protein 6)
- RPL11 (ribosomal protein L11)
- RPLP2 (ribosomal protein lateral stalk subunit P2)
- RPS23 (ribosomal protein S23)
- NOLC1 (nucleolar and coiled-body phosphoprotein 1)
- RPS3 (ribosomal protein S3)
- RPL7A (ribosomal protein L7a)
- RPSA (ribosomal protein SA)
- FBL (fibrillarin rRNA 2'-O-methyltransferase)
- RPS27A (ribosomal protein S27a)
- RPS3A (ribosomal protein S3A)
- RPF2 (ribosome production factor 2 homolog)
- HNRNPC (heterogeneous nuclear ribonucleoprotein C)
- RPL36AL (ribosomal protein L36a like)
- RPL23A (ribosomal protein L23a)
- RPL21 (ribosomal protein L21)
- RPL7 (ribosomal protein L7)
- NPM1 (nucleophosmin 1)
- RPS8 (ribosomal protein S8)
- RPL22 (ribosomal protein L22)
- EEF2 (eukaryotic translation elongation factor 2)
- RPL3 (ribosomal protein L3)
- UBA52 (ubiquitin A-52 residue ribosomal protein fusion product 1)
- RPL15 (ribosomal protein L15)
- RPL10 (ribosomal protein L10)
- RPL37 (ribosomal protein L37)
- RPLP0 (ribosomal protein lateral stalk subunit P0)
- RPL14 (ribosomal protein L14)
- RPS14 (ribosomal protein S14)
- NAP1L1 (nucleosome assembly protein 1 like 1)
- RPS12 (ribosomal protein S12)
- EBNA1BP2 (EBNA1 binding protein 2)
- RIOX2 (ribosomal oxygenase 2)
- G3BP1 (G3BP stress granule assembly factor 1)
- RPS25 (ribosomal protein S25)
- RPS5 (ribosomal protein S5)
- SND1 (staphylococcal nuclease and tudor domain containing 1)
- RPL10A (ribosomal protein L10a)
- PES1 (pescadillo ribosomal biogenesis factor 1)
- RRBP1 (ribosome binding protein 1)
- RPL27A (ribosomal protein L27a)
- NSUN2 (NOP2/Sun RNA methyltransferase 2)
- RPL3L (ribosomal protein L3 like)
- HSP90AB1 (heat shock protein 90 alpha family class B member 1)
- RPS4X (ribosomal protein S4 X-linked)
- RPS15A (ribosomal protein S15a)
- RPL26L1 (ribosomal protein L26 like 1)
- RPL39 (ribosomal protein L39)
- RPL6 (ribosomal protein L6)
- RPL35 (ribosomal protein L35)
- HNRNPU (heterogeneous nuclear ribonucleoprotein U)
- SRP14 (signal recognition particle 14)
- RPS7 (ribosomal protein S7)
- RPL34 (ribosomal protein L34)
- RPL12 (ribosomal protein L12)
- RPS9 (ribosomal protein S9)
- RPS20 (ribosomal protein S20)
- SLC25A6 (solute carrier family 25 member 6)

Set: RPL36
